CBR1 (Saccharomyces cerevisiae): relations recorded in curated interaction databases

CBR1 interacts with CCT4 (IntAct) [PMID 19536198]; GSC2 (IntAct/BioGRID) [PMID 16554755]; IMD3 (IntAct/BioGRID) [PMID 16554755]; NAB2 (BioGRID) [PMID 19840948]; ORC1 (BioGRID) [PMID 20595233]; ORM2 (IntAct/BioGRID) [PMID 18467557]; RPL10 (IntAct/BioGRID) [PMID 16554755]; RTN1 (BioGRID) [PMID 27129769]; SSA1 (IntAct/BioGRID) [PMID 19536198]; SSA2 (IntAct) [PMID 19536198]; TOP1 (IntAct/BioGRID) [PMID 16554755].